# hsa-miR-100-3p

Organism: Homo sapiens
Source: DIANA-TarBase v9

Targets supported by HITS-CLIP (357):
AAK1, AARS1, ABR, ACSL4, ACTL6A, ACTR3, ADAM10, ADAM22, ADAMTS12, AFF1, AFF4, ALAS1, ALMS1, ANGEL2, ANKRD27, ANP32B, ANTXR2, AP1G1, AP2B1, APP, ARHGAP5, ASAH1, ASH1L, ASPM, ATL3,
ATP1B1, ATP2B4, BBX, BEND7, BICRAL, BIVM-ERCC5, BLTP1, BRD3, BRWD1, BTG1, CADPS2, CALU, CAND1, CANX, CASP7, CASQ2, CCDC71L, CCN2, CCND2, CCNK, CCNL1, CDC42BPA, CDC42BPB, CEBPB, CEBPZ,
CELSR2, CENPF, CEP250, CEP43, CEP76, CHD1, CHMP2A, CHST10, CLASP1, CLIP1, CLSPN, CNOT1, COL6A2, COPS2, CPEB2, CREBBP, CRKL, CSNK1D, CSTF2, CTR9, CTSA, CTSB, DDX20, DENND1B, DENND4C,
DENND6A, DHCR24, DICER1, DNAJA1, DNAJC1, DNAL1, DOCK4, DOCK9, DPP8, DPY19L1, DPY19L4, DSTN, DUSP7, DYNLL2, DZIP3, E2F7, EDIL3, EDN1, EFTUD2, EIF2S3B, EIF3H, EIF6, ELF2, ELOVL5, ELP1,
ENAH, ENSG00000255872, ENSG00000261915, ENSG00000272772, ENSG00000283761, ENSG00000285901, ENSG00000290318, EPAS1, EPS15, ERCC5, ETNK1, ETV1, EXOC5, EZR, FAM120B, FAM162A, FAM199X, FAT4, FBN1, FEM1C, FERMT2, FHIP2A, FHL1, FNIP1, FNIP2,
FRMD6, FRYL, FSCN1, GALNT3, GGA2, GJA1, GLG1, GNAI2, GOLGA2, GPS2, GSR, H1-3, HACD1, HBP1, HECTD1, HEXIM1, HIPK3, HLCS, HMGA2, HNRNPF, HS3ST1, HYCC2, IARS1, ICE2, ICMT,
IDI1, IGFBP7, IL13RA1, ILF3, IMMT, INO80D, INTS2, IPO7, ITPR3, JAK1, KATNBL1, KBTBD4, KDM2A, KDR, KHSRP, KIAA1586, KLHL31, KMT5B, KPNB1, LARP1, LARP4, LBR, LCLAT1, LENG8, LGR4,
LNPEP, LONRF1, LRCH3, LZTR1, MACROH2A1, MAN1B1, MBD2, MBNL1, MICAL3, MITF, MOGS, MPHOSPH9, MRTFB, MSL1, MTA3, MTHFD1, MTMR12, MYCBP2, MYLIP, MYOF, NAA25, NAA35, NCAPD3, NCAPG2, NCOA6,
NIN, NMT2, NPC1, NR2C2, NR2F2, NUDT5, NUP214, NUP43, OPA1, ORC6, OSR1, P4HA2, PAFAH1B1, PALM2AKAP2, PALS1, PAN3, PARVA, PAX6, PCNP, PDE7A, PDS5B, PEDS1, PGM2, PHC3, PIKFYVE,
PIM1, PITHD1, PKN2, PNISR, POLR2B, PPIL1, PPM1K, PPP1CB, PPP2R1B, PPP2R5E, PPP3CA, PPP4R3A, PRDM2, PRICKLE2, PRKAG2, PRPF3, PRRC2B, PSMA4, PSME4, PTBP2, PTPN1, PTPN14, PTPRJ, PUM2, RAF1,
RALA, RANBP9, RARS1, RB1CC1, RBM14-RBM4, RBM4, RBM42, RCHY1, REEP3, RFFL, RHOA, RNF19A, ROCK2, RPLP0, RTKN, RUNX2, SAMD4B, SAMM50, SCAI, SDAD1, SEC16A, SEMA3B, SET, SF3B1, SGMS1,
SH3BP4, SH3GLB1, SIPA1L1, SKI, SKP1, SLC25A3, SLC38A1, SLC44A1, SLC6A6, SLC71A1, SLC7A6, SMARCA1, SMC2, SPTAN1, SPTLC3, STMN1, STT3A, SVIL, SYNCRIP, TACC1, TARS1, TBX3, TEAD1, TENT4A, TET2,
TET3, TGFBR3, TICRR, TM4SF19, TM4SF19-DYNLT2B, TMED7, TMED7-TICAM2, TMEM126B, TMEM131, TMEM161B, TMEM178B, TMEM214, TMEM248, TMEM33, TMPO, TNFAIP1, TNKS, TNPO1, TPP2, TPR, TRERF1, TRIP12, TTN, UBE2B, UBE2N,
UBE3A, UBLCP1, UBR3, UBTD2, USP14, USP34, USP9X, VAMP3, VAPB, VKORC1L1, VLDLR, VPS29, VPS36, WDFY3, WDR26, WSB1, WTAP, XPO1, ZC3H12C, ZC3HC1, ZFP1, ZFP91, ZFP91-CNTF, ZHX1, ZMYND8,
ZNF207, ZNF281, ZNF516, ZNF672, ZNF770, ZSWIM6, ZZZ3

Targets supported by HITS-CLIP, PAR-CLIP (49):
ANKRD52, ARCN1, ARF1, CDC25A, CHD4, COMMD2, CTCF, CTNNAL1, DHX16, DIAPH1, DST, DYNC1H1, EIF3B, EIF4G1, EIF4G2, FAT1, FLNA, GAPVD1, GCN1, HIPK2, HNRNPUL1, HSP90B1, HSPA8, KMT2D, LARP4B,
LMNB2, MED1, MYH9, NIPBL, NOP14, PDIA3, PKM, POGZ, POLR2E, PPTC7, RNF103, SEPTIN11, SF3B2, SLC20A1, SPIN1, STK40, UTP20, VARS1, VEZF1, XPO5, ZBTB5, ZC3H13, ZFHX3, ZNF644

Targets supported by PAR-CLIP (439):
AAR2, ABCC1, ABCC10, ACSL5, ACTG1, ACTN4, ADNP, AFAP1, AGO2, AHSA1, AK2, AKAP1, AKAP12, ALKBH5, AMER1, ANAPC5, ANKHD1-EIF4EBP3, ANKRD11, ANKRD33B, ANP32A, AP2A1, ARL8B, ARPC5L, ASXL1, ATF4,
ATG14, ATL2, ATP11A, ATP1A1, ATP5F1A, BAIAP2, BARD1, BBC3, BRPF3, BTRC, C6orf62, CALCOCO2, CAMSAP1, CAMSAP2, CBX3, CBX6, CBX8, CCND1, CCNF, CD44, CD9, CDC37L1, CDC42BPG, CDCA2, CDK12,
CDK5RAP2, CELSR1, CEP350, CERS2, CHAF1A, CHD8, CHERP, CHRNB4, CHTF8, CHUK, CLDN12, CLTC, CNN3, CNOT12, CNP, COG1, COPG1, COTL1, CPOX, CRABP2, CRY2, CSTF1, CTIF, CTNNA1, CTTNBP2,
CUX1, CYFIP1, DAXX, DDIT4, DDRGK1, DDX23, DDX6, DGKD, DHX15, DHX29, DIDO1, DNAAF5, DNAJB4, DNAJC14, DNAJC21, DNAJC3, DNAJC4, DNMT1, DOCK6, DOT1L, DPP9, DUSP8, E2F3, EDEM3, EHD4,
EID1, EIF3C, EIF4ENIF1, ELF3, EMG1, EMP3, EMSY, ENO1, ENSG00000173867, EPHA2, EREG, ERP29, ERRFI1, EVI5L, EVPL, EXOSC10, FAM8A1, FANCM, FASN, FBXL3, FBXO27, FDXR, FKBP11, FLII, FMNL2,
FOXJ2, FOXK2, FZD8, G2E3, G3BP1, GABARAP, GABPB2, GABRQ, GATA1, GFOD2, GINS1, GLCE, GLE1, GLOD4, GNAS, GNB1, GNB1L, GOLGB1, GPANK1, GPR153, GPR161, GPRC5A, GSTO1, H2BW2, HAPSTR1,
HARS1, HCFC1, HGS, HIC2, HIP1R, HIST1H3B, HK1, HNRNPA2B1, HSBP1L1, HSP90AA1, HSP90AB1, HSPA4L, HUS1, HUWE1, HYLS1, IFNLR1, IGFBP2, IQCB1, IQGAP1, ISG20L2, ISY1-RAB43, JMJD4, JPT1, KAT6B, KATNA1,
KIF1C, KMT5A, KPNA2, KRT19, LARP1B, LASP1, LIMA1, LIMK1, LMNA, LMO4, LPCAT3, LRPAP1, LRRC41, LRRC59, LRRFIP2, LTBP3, LUZP1, MAD2L1BP, MAP3K11, MAP3K9, MAPK6, MAZ, MDH1, MDM2, MED12,
MED13L, MEF2D, METRNL, METTL16, MFAP3, MFN2, MGAT4B, MIEF1, MKI67, MMUT, MON1B, MRPL52, MRPL58, MRRF, MSI1, MSMO1, MT-CO1, MTA1, MTCL2, MYO18A, MYO19, MYO9B, NCAPD2, NCOA4, NCOA5,
NDUFA2, NDUFA7, NFE2L1, NFIB, NKTR, NME1, NR1D1, NSD1, NSD2, NUDC, NUP210, NUP50, NUSAP1, OAT, ODF2, OLR1, OSBPL5, OSER1, OSGIN2, P4HB, PARP1, PCBP1, PCNX4, PDCD5, PDE12,
PER1, PFKM, PGK1, PHACTR2, PHF6, PIGG, PINX1, PLEC, PLK1, PLK4, PLOD1, PLPP3, PLXNB2, PNN, POLRMT, POU2F1, PPP1R9B, PPP2CA, PPP5C, PRC1, PRDM4, PRKACA, PRKDC, PRPF8, PRRC2A,
PRRC2C, PSAT1, PSMA3, PSMB1, PSMB6, PSMD7, PTPA, PTPRF, PTPRS, PTTG1, PURA, PXN, PYROXD1, RAB11FIP4, RAB11FIP5, RAB21, RAB3B, RAB3D, RAB5C, RAB7A, RABL3, RAC1, RACK1, RAD18, RAI1,
RAPGEF3, RBM20, RBM27, RBM47, RBM7, RELA, RFX5, RHOBTB1, RIF1, RIGI, RIPOR1, RLIG1, RLIM, RNASEH2A, RNF111, RNF123, RNF169, RPF1, RPL3, RPRD2, RREB1, RRP12, RTN4, RUNDC1, SBNO1,
SBNO2, SCAF1, SCGB2B2, SCNN1A, SCRIB, SDC1, SDE2, SENP1, SENP6, SEPTIN9, SERTAD1, SF3B3, SLC22A23, SLC25A33, SLC25A6, SLC30A1, SLC35C1, SLC39A14, SLC4A3, SLC7A5, SMAD5, SMARCA4, SMARCE1, SMC1A, SMG1,
SMIM15, SNRNP40, SNX8, SOCS7, SON, SPATA13, SPEN, SPTBN1, SPTLC2, SPTY2D1, SQSTM1, SRP9, SRSF10, SRSF11, SSH1, STIP1, STRN4, SUPT6H, SYMPK, TAF7, TAGLN2, TAOK2, TAP1, TBC1D9B, TBL1XR1,
TBL3, TCF7L2, TCIRG1, TDRD9, TENT5A, TES, THOP1, TIGD2, TLCD3A, TLE3, TLN1, TMEM192, TMX1, TNRC18, TPBG, TRA2B, TRAM2, TRAP1, TRAPPC5, TRIM14, TRIM21, TRRAP, TSC2, TUBA1B, TUBA1C,
TUBB6, TXNL1, TXNRD1, UBAP2L, UBE2K, UBE2O, UBE2Z, UBN2, UBQLN1, UBR4, UBTF, ULK3, UNC13B, UQCRC1, USP22, USP5, USP8, VTI1B, WASHC5, WDR13, WDR75, WDR81, WSB2, XAB2, XPO6,
XPO7, YARS1, YTHDF1, YWHAE, YWHAG, YWHAH, YY1, ZBTB40, ZBTB7B, ZFHX4, ZNF217, ZNF808, ZNRF3, ZZEF1
